# periplasmic space

Organism: Homo sapiens
Source: Harmonizome dataset COMPARTMENTS Text-mining Protein Localization Evidence Scores
Set type: cellular component
Association: protein-cellular component associations from automated text-mining of biomedical literature
Measurement: association by text-mining

The region between the inner (cytoplasmic) and outer membrane (Gram-negative Bacteria) or cytoplasmic membrane and cell wall (Fungi and Gram-positive Bacteria). (Gene Ontology, GO_0042597)

Genes (287):
CLEC3A, CLEC2B, CLEC10A, IGHV3-30, ALPP, ALPG, ALPL, ABHD14A, TXN, HTRA1, LOXL1, LYZ, CD248, UBR5, GDPD4, P4HB, STRADB, TMPRSS15, HSPD1, NOC2L, DNAH8, LHFPL5, SAMM50, SOD2, ADH5,
HAMP, ELP2, PIGP, SOX21, TF, LTB, ARPP21, PDCD11, LAP3, NAPB, VIPR1, COPA, PRR22, LIF, NT5E, TOX, CAT, KLKP1, PIN1, SLC37A1, COPB1, HMGA2, TREH, GALE, ASRGL1,
RNASEH2A, HTRA4, TST, IGHG1, CHCHD4, HMSD, MGAM, ACP3, GALM, FCGBP, COPZ1, G6PD, VKORC1, CNTN5, CDR1, PDXP, ABCG4, LTF, TPM3, GLB1, PIGY, CWC15, PLPPR5, CYCS, GFER,
GLDN, CROCC, YME1L1, CASD1, UGDH, DERA, PLAT, NAPRT, LRBA, PPIA, DCT, GPR162, FKBP2, GBP2, CDR2, NOCT, SUOX, ADSL, CTSC, ATP12A, SCO1, ATP4A, GLS, FES, ART5,
GBP1, PREP, PRKAR1A, AJAP1, COPG1, GLS2, RNF2, CRYZ, CDV3, SLURP1, KRT32, ESCO2, KLHL21, STT3A, APOD, ZNF79, F10, LRP5, DECR1, GP5, FAM3A, TRAPPC3, MDH1, LPO, LCN1,
NDUFAB1, ARSA, ANG, NADK, CDIPT, FLG2, XYLB, INS, EIF3K, SOX6, PSD2, NANP, GLUL, ANKRD42, OIT3, NAALADL1, HSPG2, OSGEP, ARL5A, EDNRB, CRYGD, DHRS2, ASIC5, CSN1S1, PGRMC2,
MYBL1, ARSD, MRS2, AK3, CAMP, CIRSR, ANPEP, ALLC, SLC35E2B, GALK1, ZFYVE9, CHIA, GRIN1, PRUNE1, CLPP, APEH, CYB5A, TPR, KLK11, MDH2, GNAS, ZMPSTE24, SECISBP2, TPI1, IGLV7-43,
RNASE1, PSG1, EQTN, CSN2, COX11, GDPD5, TXNRD3, SRPX2, PRSS1, HCCS, CCL1, HDX, GDE1, ABCA2, PRL, ST8SIA2, STX2, FTL, FTH1, DNPH1, SNRPA, KLK4, GZMM, ENDOU, STK4,
SOX3, FECH, PRP4K, ATN1, HMCES, MAPK1IP1L, TFPI, NAA15, RPS19BP1, PPA1, TLK1, TAT, POMP, PPAN, MAP4K5, OAF, HSPA9, SYS1, PDGFB, MSX1, ARSH, TRAPPC8, SPINK1, PUM1, HTRA2,
CST4, BBS2, FKBP9, ALG8, TAP2, FBP1, PCYT1A, GABRD, FKBP6, EMC3, CA1, PRKD3, FKBP7, FKBP3, MUC1, MYB, GRM1, PSCA, KIR2DL4, GPI, TNN, MECR, ATP6V1D, RRM1, TPSAB1,
CS, MCC, PPID, LTA, AGPS, CSF2, LALBA, CARD16, ALG3, ALB, HNRNPU, DHX40, MPIG6B, PPA2, ZNF347, MON2, SIRPA, STX1A, LEP, CELSR3, KLK7, EXOC3, CA2, CST2, DSE,
ALG12, RHO, TARP, FAIM2, TDG, CP, HTN3, DEFA3, ZNF197, IMPA1, RBKS, PPP1R14A
